GO term: regulation of opioid receptor signaling pathway
Species: Canis lupus familiaris
Database: Gene Ontology annotations
Description: Any process that modulates the frequency, rate or extent of opioid receptor signaling pathway.
Identifier: GO:2000474
Synonyms: regulation of opioid receptor signalling pathway
Parent terms: is a regulation of G protein-coupled receptor signaling pathway
Regulates: regulates G protein-coupled opioid receptor signaling pathway
Aspect: biological process
Evidence codes: IEA electronic annotation

Genes annotated directly (1):
- PPP1R9B (protein phosphatase 1 regulatory subunit 9B): involved in, IEA
